Organism: Homo sapiens
Source: miEAA, TAM Function precursor

microRNAs (4):
hsa-mir-193b, hsa-mir-218-1, hsa-mir-218-2, hsa-mir-378a

microRNA set: Adiponectin Signaling
